Organism: Homo sapiens
Source: Gene Ontology annotations
Aspect: biological process
Further genes annotated only to more specific terms: 2817
Evidence codes: IEA electronic annotation

Genes annotated directly: involved in, IEA (34):
TNF DLG5 NKX3-1 TNFRSF1A CCN4 ERBIN PDGFB DICER1 TGFBR2 ITGB3 PTK2 SMAD2 SIRT1 CSK MMP9 NPTN IL4 MACF1 TGFBR1 ZNF16 MBD5 INSR PTK2B LRRK2 MPL
ACVR1B AHR MECP2 FGF3 ACVR1C ZNF683 DUSP10 SIRT2 HGF

GO term: regulation of multicellular organismal process
Any process that modulates the frequency, rate or extent of a multicellular organismal process, the processes pertinent to the function of a multicellular organism above the cellular level; includes the integrated processes of tissues and organs.
Identifier: GO:0051239
Parent terms: is a regulation of biological process
Regulates: regulates multicellular organismal process
Child terms with annotated genes: regulation of cytokine production (864); regulation of epithelial cell migration (65); regulation of very-low-density lipoprotein particle remodeling (8); regulation of lipoprotein particle clearance (38); regulation of somitogenesis (4); regulation of ossification (101); regulation of heat generation (11); regulation of neurotrophin production (3); regulation of tissue remodeling (81); regulation of plasma lipoprotein oxidation (2); regulation of leukotriene production involved in inflammatory response (1); regulation of multicellular organism growth (23); regulation of hair cycle (21); regulation of fusion of sperm to egg plasma membrane (1); regulation of respiratory gaseous exchange (15); regulation of system process (553); regulation of organ growth (70); regulation of hair follicle maturation (7); regulation of behavior (87); regulation of coagulation (71); regulation of cell activation (578); positive regulation of multicellular organismal process (1595); negative regulation of multicellular organismal process (1133); regulation of respiratory burst involved in inflammatory response (7); regulation of ovulation (2); regulation of penile erection (3); regulation of morphogenesis of a branching structure (36); regulation of mucus secretion (3); regulation of high-density lipoprotein particle assembly (3); regulation of chylomicron remodeling (3); regulation of cold-induced thermogenesis (152); regulation of amyloid-beta clearance (19); regulation of sperm capacitation (6); regulation of fear response (13); regulation of histamine secretion by mast cell (4); regulation of transcytosis (2); regulation of oogenesis (1); regulation of germ cell proliferation (1); regulation of determination of dorsal identity (3); regulation of multicellular organismal development (1306); regulation of stem cell population maintenance (70)
